Organism: Homo sapiens
Source: PTMsigDB
Category: kinase substrate sites curated by PhosphoSitePlus

Substrates and sites (29):
- ARHGEF6 (Rac/Cdc42 guanine nucleotide exchange factor 6): S225; S488
- BAD (BCL2 associated agonist of cell death): S75; S99
- CARD11 (caspase recruitment domain family member 11): S893; S559
- CBLB (Cbl proto-oncogene B): S282
- CCDC88A (coiled-coil and HOOK domain protein 88A): S1690
- EZR (ezrin): T567
- FOSL1 (FOS like 1, AP-1 transcription factor subunit): S265; T230; T223
- HABP4 (hyaluronan binding protein 4): T375; T354
- HEXIM1 (HEXIM P-TEFb complex subunit 1): S158
- ICAM3 (intercellular adhesion molecule 3): S518
- IRS1 (insulin receptor substrate 1): S1101
- KRAS (KRas proto-oncogene, GTPase): S181
- LLGL1 (LLGL scribble cell polarity complex component 1): S663; S673; S655; S659; S670
- MSN (moesin): T558
- NKD2 (NKD inhibitor of Wnt signaling pathway 2): S31
- NR2F6 (nuclear receptor subfamily 2 group F member 6): S83
- P68431: S10
- PDPK1 (3-phosphoinositide dependent protein kinase 1): S241; S64
- PPP1R12A (protein phosphatase 1 regulatory subunit 12A): T853
- PRKCQ (protein kinase C theta): T219
- PTPN6 (protein tyrosine phosphatase non-receptor type 6): S591
- PTPN7 (protein tyrosine phosphatase non-receptor type 7): S246; S44
- RAPGEF2 (Rap guanine nucleotide exchange factor 2): S960
- RASGRP1 (RAS guanyl releasing protein 1): T184
- RASGRP3 (RAS guanyl releasing protein 3): T133
- RDX (radixin): T564
- STK39 (serine/threonine kinase 39): S323; S309
- TBK1 (TANK binding kinase 1): S716
- WIPF1 (WAS/WASL interacting protein family member 1): S488

Kinase: PKCT/PRKCQ
